GO term: dorsal/ventral axis specification
Species: Bos taurus
Database: Gene Ontology annotations
Description: The establishment, maintenance and elaboration of the dorsal/ventral axis. The dorsal/ventral axis is defined by a line that runs orthogonal to both the anterior/posterior and left/right axes. The dorsal end is defined by the upper or back side of an organism. The ventral end is defined by the lower or front side of an organism.
Identifier: GO:0009950
Synonyms: dorsal-ventral axis specification; dorsoventral axis specification
Parent terms: is a axis specification; part of dorsal/ventral pattern formation
Child terms with annotated genes: zygotic specification of dorsal/ventral axis (1)
Aspect: biological process
Evidence codes: IEA electronic annotation

Genes annotated directly (1):
- A0AAF6ZDH4: involved in, IEA

Further genes annotated to more specific terms (1):
SMAD2
